t1418
Homo sapiens, Harmonizome dataset GeneRIF Biological Term Annotations

Set type: biological term
Association: gene-biological term associations from literature-supported statements describing functions of genes
Measurement: association by literature curation

Genes (8):
- IL21R (interleukin 21 receptor)
- NFKB1 (nuclear factor kappa B subunit 1)
- CEBPA (CCAAT enhancer binding protein alpha)
- TP53 (tumor protein p53)
- POU2F2 (POU class 2 homeobox 2)
- BCL2 (BCL2 apoptosis regulator)
- CEBPB (CCAAT enhancer binding protein beta)
- MYC (MYC proto-oncogene, bHLH transcription factor)
